nrg1
Danio rerio, FishEnrichr library GO Biological Process 2018

Set type: genes annotated to a Gene Ontology biological process

Genes (53):
rax, celsr1b, gpc4, sema3fb, phactr4a, nrp1a, apoc1, pals1a, disc1, megf8, prickle1a, has2, gpc3, s1pr1, sh3pxd2aa, hif1ab, cxcr4b, celsr1a, sema7a, tbx1, fzd7a, phactr4b, nrarpa, lrp5, lbh,
erbb3b, sema6d, ttc8, hmcn2, sema3fa, mmp14b, csrp1a, sema5bb, sema5ba, wnt4, lzts2a, aplnrb, med13b, ezrb, lef1, diaph2, amotl2a, pak1, stat3, wnt5b, pax3a, lbr, foxi1, s1pr2, amotl2b,
cxcr4a, mmp14a, vangl2
